microRNA set: mir-4536
Organism: Homo sapiens
Source: miEAA, miRBase Family precursor

microRNAs (2):
hsa-mir-4536-1, hsa-mir-4536-2
